microRNA set: PIGG
Species: Homo sapiens
Database: miEAA, NPInter precursor

microRNAs (3):
hsa-mir-137 hsa-mir-196a-2 hsa-mir-29c
